CIC (capicua transcriptional repressor)
Homo sapiens, ChEA3 tissue library, osteoblast

Content: genes co-expressed with the factor in samples of this tissue

Co-expressed genes (300):
GTF2IRD1, ZMIZ1, SKI, RARA, KIF7, ANO8, PHF2, DENND4B, SRCAP, CNOT12, DNAJC14, ARHGEF40, LRRC75B, GSE1, PRX, AC093838.4, METRNL, CNPY4, RXRA, RARG, CREBBP, NAB2, VASN, KDM2A, SLC9A8,
TBC1D9B, FGD1, LRP1, ULK1, SLC35E2B, PLEC, ATP13A1, MAPK7, SNX33, ID2, MLLT1, BOC, SIK3, MRC2, NFIX, BCL9L, PRRC2B, KDM6B, DGCR2, LAMB2, UNKL, B3GNT8, NUMBL, R3HDM2, SLC27A3,
GPATCH8, PRR12, MEGF8, NUMA1, ABL1, SMAD6, TNRC18, MUM1, ATG9A, ACAP3, ZBTB4, MADD, CTDSP2, ZBTB22, ABCB6, TMEM100, KLF13, KIAA1614, TESK1, MAU2, PCNX3, SETD1B, CD81, WDR91, RAB11FIP3,
CRAMP1, TMEM94, FHIP2B, KMT2D, RBM33, EVC, TRPV4, SAMD4B, TNS2, TSHZ1, KIRREL1, KLF4, KMT2B, SMARCA2, TMEM248, ZDHHC1, PGAP3, MIDN, KLF11, ATP8B2, ALX3, NAXD, GLI3, TENT4A, UNC119B,
OS9, AC093162.5, ERBB2, FKBP15, HSPG2, IGFBP4, ADAMTSL4, GFOD3P, UPF1, ANKFY1, HDAC7, RUNX1, EP300, EFS, CABIN1, CDC42BPB, SIRPA, EP400, TRRAP, CMYA5, BRD1, TOB2, PTGR3, PIP4K2B, FOSL2,
ZFP36L1, FGFR1, NPR2, ZNF503, ISLR, KHNYN, VPS39, PPIL2, CLSTN1, DLG5, LZTS2, TM9SF4, NLRX1, GRAMD4, IQSEC1, ZCCHC24, INO80, PIEZO1, DIP2A, PDZRN3, ZBTB45, ZNF592, ZNF142, KANSL3, MOB3C,
FAM193A, AKT2, PABPC4, SLC45A1, UBTF, CAMKK2, RTKN, RCC1L, RIPOR1, FBXL7, ZFP41, MBTPS1, CRTC1, PIGT, NPHP4, ABCA2, GPSM1, SYVN1, ATN1, ZBTB7A, C14orf132, TUB, PPP1R9B, SAMD1, PLXNB2,
FAM110B, MLLT6, SP1, GAA, ABCC1, ZNF384, CRMP1, GIGYF1, CBX6, B3GNT9, ANKRD13B, PKD1, BRD4, CTDSP1, MSANTD2, HCFC1, CICP14, PRPF40B, ARID1B, ERMAP, TIMP1, FRS3, SDC3, SLC9A9, PTPRU,
NFIL3, PTPN23, POGZ, KAZALD1, TSKU, PCNT, CLDN15, SEMA3B, UBE3B, FYRD1, H6PD, INTS3, PRRT2, MON1B, EGFR, SMG6, BRD2, NFIC, GLG1, WIZ, CACNA1C, C6orf89, ZNF521, TRERF1, MARVELD1,
ERMP1, SARM1, ZNF517, SMAD9, TBKBP1, WDTC1, GLIS2, SEPTIN9, SCMH1, XPNPEP2, PIP5K1C, FAM20C, RALGDS, ZFP36L2, SLC10A3, TMEM250, ZNF213, TMEM200B, FHIP1B, SLC12A7, MC1R, PTPRA, STK36, EML3, XXBAC-B562F10.11,
ZNF446, ZBTB7B, SLC41A1, ZDHHC8, FBXL14, MIDEAS, MRGPRF, SRRM2, AGAP5, SETD1A, MBD6, TEX22, NISCH, ANKMY1, ZNF575, TMEM79, PDE4A, DCN, PHLDB1, GPR161, AMPD2, ADAMTS1, MAP3K6, TEF, BAHCC1,
TIMP2, GDPD5, PHKA2, TMEM43, CBX7, KAT6A, BICRAL, ZC3H4, SRC, RFX2, CROCC, SH3GL1P3, MTHFSD, SETD5, TBC1D14, ZSWIM8, FAAP100, C19orf44, SIRT3, LRRK2, SLC16A5, SFSWAP, SFXN3, SLC38A10, RAPGEF1
